lens fiber cell differentiation
Danio rerio, ZFIN single-gene phenotypes, by affected structure or process

The process in which a relatively unspecialized cell acquires specialized features of a lens fiber cell, any of the elongated, tightly packed cells that make up the bulk of the mature lens in the camera-type eye. The cytoplasm of a lens fiber cell is devoid of most intracellular organelles including the cell nucleus, and contains primarily crystallins, a group of water-soluble proteins expressed in vary large quantities.

Identifier: GO:0070306
Synonyms: lens fibre cell differentiation
Parent terms: is a epithelial cell differentiation; part of lens development in camera-type eye
Child terms with annotated genes: lens fiber cell development (5); lens fiber cell fate commitment (1)
Aspect: biological process

Genes whose perturbation gives this phenotype (17):
- ankrd33ab (ankyrin repeat domain 33Ab): (process quality) AB + MO1-ankrd33ab ZDB-PUB-200115-9
- cdipt (CDP-diacylglycerol--inositol 3-phosphatidyltransferase (phosphatidylinositol synthase)): (disrupted) cdipt<nt9/nt9> ZDB-PUB-050318-11
- celf1 (cugbp, Elav-like family member 1): (process quality) WT + MO3-celf1 ZDB-PUB-180323-1
- dmbx1a (diencephalon/mesencephalon homeobox 1a): (disrupted) AB + MO1-dmbx1a ZDB-PUB-101004-35
- dnajb1a (DnaJ heat shock protein family (Hsp40) member B1a): (disrupted) WT + MO1-dnajb1a ZDB-PUB-160525-6
- dnase1l1l (deoxyribonuclease I-like 1-like): (process quality) dnase1l1l<he1/he1> (AB) ZDB-PUB-200221-4
- epha2b (eph receptor A2 b): (decreased process quality) WT + MO1-epha2b ZDB-PUB-210307-20
- foxe3 (forkhead box E3): (disrupted) WT + MO1-foxe3 ZDB-PUB-060921-4; (increased occurrence) foxe3<s4001/s4001> (EKW) ZDB-PUB-180502-17
- fzr1a (fizzy and cell division cycle 20 related 1a): (process quality) WT + MO1-fzr1a ZDB-PUB-100826-2; (process quality) nk168aGt; nkuasgfp1aTg + MO1-fzr1a ZDB-PUB-100826-2
- gja8b (gap junction protein alpha 8 paralog b): (decreased process quality) gja8b<zko933a/zko933a> ZDB-PUB-210123-4
- hsf4 (heat shock transcription factor 4): (decreased process quality) jt13Tg + CRISPR1-hsf4 ZDB-PUB-210416-4; (disrupted) hsf4<hzu5/hzu5> (AB) ZDB-PUB-171006-4; (decreased process quality) RW + CRISPR1-hsf4 ZDB-PUB-210416-4; 2 more
- plaat1 (phospholipase A and acyltransferase 1): (decreased process quality) plaat1<jt11/jt11>; jt13Tg ZDB-PUB-210416-4; (decreased process quality) plaat1<jt11/jt11> ZDB-PUB-210416-4
- psmd6 (proteasome 26S subunit, non-ATPase 6): (process quality) psmd6<rw619/rw619>; nk168aGt; nkuasgfp1aTg ZDB-PUB-100826-2; (process quality) psmd6<rw619/rw619> ZDB-PUB-100826-2; (process quality) nk168aGt; nkuasgfp1aTg + MO1-psmd6 ZDB-PUB-100826-2
- rbm24a (RNA binding motif protein 24a): (disrupted) rbm24a<sdu28/sdu28> ZDB-PUB-200403-71
- sf3b4 (splicing factor 3b, subunit 4): (process quality) sf3b4<hi1159Tg/hi1159Tg> ZDB-PUB-240205-5
- sox21b (SRY-box transcription factor 21b): (disrupted) WT + MO1-sox21b ZDB-PUB-120306-21
- vps45 (vacuolar protein sorting 45 homolog): (process quality) vps45<rw341/rw341> ZDB-PUB-181017-4; (decreased occurrence) vps45<rw341/rw341> ZDB-PUB-181017-4

Further genes annotated to more specific terms (4):
- fn1a (fibronectin 1a)
- itga5 (integrin subunit alpha 5)
- p4htmb (prolyl 4-hydroxylase, transmembrane b)
- ptk2ab (protein tyrosine kinase 2ab)
